TG(18:0/18:1(11Z)/20:5(5Z,8Z,11Z,14Z,17Z))
Homo sapiens, Harmonizome dataset HMDB Metabolites of Enzymes

Link: http://www.hmdb.ca/metabolites/HMDB44934
Set type: metabolite
Association: protein-metabolite associations by manual literature curation
Measurement: association by literature curation

Genes (34):
APOA1, APOA4, APOA5, APOB, APOC3, APOE, CD36, CEL, CES1, CETP, CPT1A, CPT1B, CPT2, DGAT1, DGAT2, LIPA, LIPC, LIPE, LIPF, LIPG, LPL, MGLL, MOGAT1, MOGAT2, MOGAT3,
MTTP, P4HB, PLB1, PNLIP, PNLIPRP1, PNLIPRP2, PNPLA3, PNPLA4, SLC27A1
